PAK4 (p21 (RAC1) activated kinase 4)
Homo sapiens, KEA3, ARCHS4.coexp library

Content: genes co-expressed with the kinase across public RNA-seq samples

Co-expressed genes (300):
ACTN4, ADAM15, ADCY6, AGRN, AKT1, AKT1S1, AKT2, ANKRD52, AP1S1, AP3D1, ARFGAP1, ARHGAP23, ARHGAP39, ARHGEF16, ATAD3A, ATN1, ATXN2L, B4GALT2, BAG6, BAIAP2L1, BCAM, BCAR1, BCL9L, BOP1, BTBD2,
CACNA1H, CAMSAP3, CANT1, CAPN1, CAPN15, CAPNS1, CARM1, CASKIN2, CC2D1A, CD151, CDC42BPB, CDC42BPG, CDC42EP1, CDH1, CDK16, CDT1, CELSR1, CENPB, CEP170B, CHERP, CHTF18, CLDN3, CLPTM1, CLUH, CNOT12,
CNOT3, COL18A1, CORO1B, CPSF1, CRACR2B, CSNK1D, CUEDC1, CYB561, DAG1, DAZAP1, DDR1, DDX54, DHX37, DNAAF5, DUS1L, DVL1, DVL3, DYNC2I2, E2F1, EEF2, EIF3B, EIF4G1, ELMO3, ENTPD2, ENTREP3,
EPHA2, EPHB4, EPN1, EPN3, EPS8L1, EPS8L2, ERF, ERGIC1, ESRP2, EVPL, FASN, FBL, FBRSL1, FBXL19, FGFRL1, FKBP4, FOXA1, FOXM1, FOXP4, G6PD, GANAB, GCN1, GIPC1, GLIS2, GNA11,
GNB2, GOLGA2P7, GRHL2, GSE1, GSK3A, GTF3C1, H2AX, HCFC1, HDGF, HID1, HMGA1, HNRNPAB, HNRNPL, HNRNPUL1, HSF1, HSPB1, INCENP, INF2, INPPL1, INTS1, IRAK1, IRF2BP1, IRX3, ITPR3, JAG2,
JPT2, JUP, KDELR1, KHSRP, KIFC1, KLF16, KMT2B, KRT19, KRT8, LAMA5, LARP1, LGALS3BP, LLGL2, LMNB2, LRFN4, LRP3, LRP5, LSR, LTBP3, LZTS2, MAFK, MAZ, MBD3, MED29, MEX3D,
MGAT4B, MICALL2, MLLT1, MROH6, MRPS21, MSH6, MTA1, MYBBP1A, MYH14, MYO1C, NACC1, NCLN, NCOR2, NECTIN2, NELFB, NFIC, NHERF2, NHSL3, NIBAN2, NOC2L, NPLOC4, NR2F6, NUMA1, PAF1, PCGF2,
PCNX3, PELP1, PGAM5, PGAP6, PHRF1, PIEZO1, PIK3R2, PKD1P1, PKMYT1, PKP3, PLCB3, PLCD3, PLEC, PLEKHG2, PLEKHH3, PLXNA1, PLXNA3, PLXNB1, PLXNB2, POLD1, PPDPF, PPP1R13L, PPP1R14B, PPP1R16A, PPP1R26,
PPP1R37, PRKCSH, PROM2, PRR12, PRRC2A, PRRC2B, PSMD3, PTMS, PTOV1, PTPA, PTPN23, PTPRF, PYCR1, RAB1B, RABL6, RAI1, RANGAP1, RAVER1, RBBP8NL, RECQL4, REPIN1, RHBDF1, RHPN2, RPL8, RPS16,
RPS6KA4, SACK1H, SAMD4B, SAPCD2, SCAF1, SCAMP4, SCRIB, SEC16A, SEMA4B, SERINC2, SETD1A, SF3A2, SH3GL1, SH3GLB2, SIPA1L3, SIX5, SLC12A7, SLC1A5, SLC25A10, SLC2A4RG, SLC4A2, SLC52A2, SMG5, SOX13, SPDEF,
SPINT1, SPINT2, SREBF1, SSH3, ST14, STARD10, STRN4, SUPT5H, SYMPK, TAF6, TAOK2, TEAD3, TELO2, TIMM50, TJP3, TMC4, TMEM132A, TMEM184A, TNRC18, TOMM40, TONSL, TOR4A, TPRN, TRAF4, TRAF7,
TRIM28, TRPM4, TSC2, TTLL12, U2AF2, UBA1, UBE2M, UBE2S, UPF1, VARS1, VWA1, WDR62, WDR90, WIZ, WWC1, ZBTB12, ZC3H7B, ZDHHC8, ZNF282, ZNF512B, ZNF598, ZNF703, ZNF768, ZNF787, ZNF865
